embryonic pattern specification
Danio rerio, ZFIN single-gene phenotypes, by affected structure or process

The process that results in the patterns of cell differentiation that will arise in an embryo.

Identifier: GO:0009880
Parent terms: is a pattern specification process; part of embryo development
Child terms with annotated genes: embryonic axis specification (8); somite specification (7); blastoderm segmentation (11)
Aspect: biological process

Genes whose perturbation gives this phenotype (11):
- amotl2a (angiomotin like 2a): (disrupted) TU + MO1-amotl2a ZDB-PUB-070303-6
- bbs1 (Bardet-Biedl syndrome 1): (disrupted) WT + MO2-bbs1 ZDB-PUB-080408-14
- bbs7 (Bardet-Biedl syndrome 7): (disrupted) WT + MO1-bbs7 ZDB-PUB-080408-14
- dla (deltaA): (disrupted) dla<dx2/dx2> ZDB-PUB-040916-2
- gigyf2 (GRB10 interacting GYF protein 2): (disrupted) AB + MO1-gigyf2 ZDB-PUB-100112-28
- mafba (MAF bZIP transcription factor Ba): (disrupted) mafba<b337/b337> (AB) ZDB-PUB-040916-2
- meis1b (Meis homeobox 1 b): (disrupted) AB + MO1-meis1b ZDB-PUB-100910-18
- mib1 (MIB E3 ubiquitin protein ligase 1): (disrupted) mib1<ta52b/ta52b> ZDB-PUB-040916-2
- pou5f3 (POU domain, class 5, transcription factor 3): (disrupted) pou5f3<hi349Tg/hi349Tg> ZDB-PUB-040916-2
- tcf7l1b (transcription factor 7 like 1b): (disrupted) AB + MO1-tcf7l1b ZDB-PUB-040916-2
- wnt8a (wingless-type MMTV integration site family, member 8a): (disrupted) WT + MO1-wnt8a + MO2-wnt8a ZDB-PUB-011116-4

Further genes annotated to more specific terms (23):
arl6ip1, buc, chsy1, churc1, cthrc1a, dlc, erbb2, fbxo5, gon4lb, her1, her7, igf2a, igf2b, kitlga, ndr1, notch1a, pard3ab, pdgfra, ripply1, sox10, sox19b, tfap2a, zeb2a
